Organism: Homo sapiens
Source: Probes & Drugs

Targets (4):
- BLM (BLM RecQ like helicase): biochemical pActivity 4.7
- FDPS (farnesyl diphosphate synthase): inhibitor; biochemical pActivity 5.96
- ISPA: modulator
- TDP1 (tyrosyl-DNA phosphodiesterase 1): biochemical pActivity 4.3

Compound: PYROPHOSPHORIC ACID
